# mmu-miR-8120

Organism: Mus musculus
Source: DIANA-TarBase v9

Targets supported by HITS-CLIP (4):
- Tgfbr1 (transforming growth factor, beta receptor I)
- Etf1 (eukaryotic translation termination factor 1)
- Dnmt1 (DNA methyltransferase 1)
- Asprv1 (aspartic peptidase, retroviral-like 1)
